CYP2E1
Homo sapiens, Harmonizome dataset Pathway Commons Protein-Protein Interactions

cytochrome P450, family 2, subfamily E, polypeptide 1. This gene encodes a member of the cytochrome P450 superfamily of enzymes. The cytochrome P450 proteins are monooxygenases which catalyze many reactions involved in drug metabolism and synthesis of cholesterol, steroids and other lipids. This protein localizes to the endoplasmic reticulum and is induced by ethanol, the diabetic state, and starvation. The enzyme metabolizes both endogenous substrates, such as ethanol, acetone, and acetal, as well as exogenous substrates including benzene, carbon tetrachloride, ethylene glycol, and nitrosamines which are premutagens found in cigarette smoke. Due to its many substrates, this enzyme may be involved in such varied processes as gluconeogenesis, hepatic cirrhosis, diabetes, and cancer. [provided by RefSeq, Jul 2008] (NCBI Entrez Gene Database, 1571)

Link: http://www.ncbi.nlm.nih.gov/gene/1571
Set type: interacting protein
Association: protein-protein associations from low-throughput or high-throughput protein-protein interaction data
Measurement: association by data aggregation

Genes (18):
UBC, NMI, HNF1A, MAFG, FANCG, POR, CYB5A, ABCA5, GATM, LAMC3, PTN, AMFR, HNF4A, CLU, STUB1, AGXT2, ECHS1, RPL13A
